synaptic vesicle
Bos taurus, Gene Ontology annotations

A secretory organelle, typically 50 nm in diameter, of presynaptic nerve terminals; accumulates in high concentrations of neurotransmitters and secretes these into the synaptic cleft by fusion with the 'active zone' of the presynaptic plasma membrane.

Identifier: GO:0008021
Parent terms: is a exocytic vesicle; part of presynapse
Child terms with annotated genes: synaptic vesicle membrane (82)
Aspect: cellular component
Evidence codes: IBA biological aspect of ancestor; IEA electronic annotation; ISS sequence or structural similarity

Genes annotated directly (19):
- BLOC1S6 (biogenesis of lysosomal organelles complex 1 subunit 6): is active in, IEA
- SLC17A6 (solute carrier family 17 member 6): located in, ISS
- MT3 (metallothionein 3): located in, ISS
- SLC30A3 (solute carrier family 30 member 3): located in, IEA; ISS
- RNF112 (ring finger protein 112): located in, ISS; IEA
- TPRG1L (tumor protein p63 regulated 1 like): is active in, IBA | located in, ISS; ISS PMID:17869247
- MME (membrane metalloendopeptidase): located in, ISS; IEA
- PARK7 (Parkinsonism associated deglycase): is active in, IEA
- SYN1 (synapsin I): located in, IEA; ISS
- PPT1 (palmitoyl-protein thioesterase 1): located in, IEA; ISS; ISS PMID:8895569
- SLC6A17 (solute carrier family 6 member 17): is active in, IBA | located in, ISS
- LAMP5 (lysosomal associated membrane protein family member 5): is active in, IEA
- TMEM230 (transmembrane protein 230): is active in, IBA | located in, ISS; IEA
- SYNGR3 (synaptogyrin 3): located in, IEA; ISS | is active in, IBA
- KIRREL3 (kirre like nephrin family adhesion molecule 3): part of, IEA
- RAB3A (RAB3A, member RAS oncogene family): is active in, IBA | located in, ISS
- RAB11B (RAB11B, member RAS oncogene family): located in, ISS
- SYT12 (synaptotagmin 12): colocalizes with, IEA
- CDK16 (cyclin dependent kinase 16): colocalizes with, IEA

Genes annotated directly: located in, IEA (30):
A0AAA9T8B8, A0AAA9TZG1, A0ABI0NTC0, CLCN3, DLG4, DNAJC5, GIPC1, GRIN2A, LAMP1, LRRK2, MFF, NDEL1, RABAC1, ROGDI, SLC17A7, SNAPIN, SV2A, SV2B, SV2C, SYN2, SYN3, SYNPR, SYP, SYPL1, SYPL2,
TH, TMED9, TOR1A, TRAPPC4, TRIM9

Genes annotated directly: is active in, IBA (14):
RAB3B, STX7, AP2M1, SEPTIN5, PICK1, NTF4, SEPTIN1, SYNGR4, STON1, RAB3C, SEPTIN4, NGF, BDNF, NTF3

Genes annotated directly: is active in, IBA | located in, IEA (4):
- COPS4 (COP9 signalosome subunit 4)
- LGI3 (leucine rich repeat LGI family member 3)
- LOC101904627 (transmembrane protein 230-like)
- SYNGR2 (synaptogyrin 2)

Shown not to apply (1):
- PTPRN (protein tyrosine phosphatase receptor type N): located in, ISS

Further genes annotated to more specific terms (62):
SEPTIN8, SVOP, ATP6V0A1, GPR151, MCTP2, ATP6V1G3, SLC17A5, SLC18A3, BORCS5, SYT8, AMPH, TMEM163, SLC35D3, STX1A, VAMP1, SCAMP5, GAPDH, RPH3A, ATP6V1B2, ATP6V1G1, CPLX3, ICA1, PTPRS, ATP6V0E2, SLC9B2,
RAC1, CLTA, ATP6V1F, SLC18B1, SLC18A1, SYNDIG1, VAMP2, ATP2B1, ATP6V1C1, RAB5A, F1MHU6, DTNBP1, SNCA, RAB26, ZNRF1, ATP6V0C, MCTP1, ARPC2, PRRT1, SEMA4C, ATP6V1E1, ATP6V1G2, SLC17A8, SYT7, SLC32A1,
DLG2, SYT1, PHAF1, SYT2, SLC18A2, CLTB, ATP6AP2, OTOF, G3MZB6, ATP6AP1, DNM1L, A0A3Q1LRT3
